GO term: positive regulation of long-chain fatty acid import across plasma membrane
Species: Sus scrofa
Database: Gene Ontology annotations
Description: Any process that increases the rate, frequency or extent of plasma membrane long-chain fatty acid transport. Plasma membrane long-chain fatty acid transport is the directed movement of long-chain fatty acids across the plasma membrane. A long-chain fatty acid has an aliphatic tail containing 13 to 22 carbons.
Identifier: GO:0010747
Synonyms: positive regulation of plasma membrane long-chain fatty acid transport
Parent terms: is a regulation of long-chain fatty acid import across plasma membrane; is a positive regulation of transmembrane transport; is a positive regulation of long-chain fatty acid import into cell
Regulates: positively regulates long-chain fatty acid import across plasma membrane
Aspect: biological process
Evidence codes: IBA biological aspect of ancestor

Genes annotated directly (1):
- ACSL5 (acyl-CoA synthetase long chain family member 5): involved in, IBA
